Organism: Sus scrofa
Source: Gene Ontology annotations
Aspect: biological process
Evidence codes: IBA biological aspect of ancestor; IEA electronic annotation; ISS sequence or structural similarity

Genes annotated directly (3):
- ADRA2A (adrenoceptor alpha 2A): involved in, IBA; IEA
- ADRA2C (adrenoceptor alpha 2C): involved in, IBA
- ADRB2 (adrenoceptor beta 2): involved in, IEA; ISS

GO term: adenylate cyclase-inhibiting adrenergic receptor signaling pathway
An adenylate cyclase-inhibiting G protein-coupled receptor signaling pathway initiated by a ligand binding to an adrenergic receptor, and ending with the regulation of a downstream cellular process.
Identifier: GO:0071881
Synonyms: adrenergic receptor, adenylate cyclase inhibiting pathway; adrenergic receptor, adenylyl cyclase inhibiting pathway
Parent terms: is a adenylate cyclase-inhibiting G protein-coupled receptor signaling pathway; is a adrenergic receptor signaling pathway
